Organism: Caenorhabditis elegans
Source: Gene Ontology annotations
Aspect: molecular function
Evidence codes: IBA biological aspect of ancestor; IDA direct assay; IEA electronic annotation

Genes annotated directly (4):
- rad-50 (DNA repair protein rad-50;Zinc-hook domain-containing protein): enables, IBA
- plp-1 (Transcriptional activator plp-1): enables, IDA PMID:16267406
- ceh-37 (Homeobox domain-containing protein;Homeobox protein ceh-37): enables, IDA PMID:24361878
- hmbx-1 (Homeobox-containing protein 1): enables, IEA

GO term: double-stranded telomeric DNA binding
Binding to double-stranded telomere-associated DNA.
Identifier: GO:0003691
Parent terms: is a double-stranded DNA binding; is a telomeric repeat DNA binding
